ANKZF1 (Homo sapiens): relations recorded in curated interaction databases

ANKZF1 interacts with APP (BioGRID) [PMID 21244100, 21832049]; APRT (BioGRID) [PMID 35271311]; AURKB (IntAct/HPRD) [PMID 16169070]; CA2 (IntAct/HPRD) [PMID 16169070]; CRK (IntAct/BioGRID) [PMID 25814554]; CTTN (HPRD) [PMID 16169070]; DNAJB11 (IntAct/BioGRID) [PMID 21900206]; EDEM1 (BioGRID) [PMID 32423001]; EFTUD2 (BioGRID) [PMID 28515276]; EGLN3 (BioGRID) [PMID 26972000]; ESR1 (IntAct/BioGRID) [PMID 31527615]; ESR2 (BioGRID) [PMID 29509190]; FAS (BioGRID) [PMID 34917906]; FBXW7 (BioGRID) [PMID 33658012]; HDLBP (BioGRID) [PMID 36244648]; HNF4A (BIND) [PMID 14988562]; NAA35 (BioGRID) [PMID 26344197]; NBR1 (BioGRID) [PMID 33545068]; NRSN2 (IntAct/HPRD) [PMID 16169070]; ONECUT1 (BIND) [PMID 14988562]; PRKN (BioGRID) [PMID 35509820]; PSMA5 (BioGRID) [PMID 35271311]; PSMA6 (BioGRID) [PMID 35271311]; PSMB2 (BioGRID) [PMID 35271311]; PSMB7 (BioGRID) [PMID 35271311].
ANKZF1 interacts with PSMC3 (BioGRID) [PMID 35271311]; PSMC4 (BioGRID) [PMID 35271311]; PSMC5 (BioGRID) [PMID 35271311]; PSMC6 (BioGRID) [PMID 35271311]; PSMD11 (BioGRID) [PMID 35271311]; PSMD12 (BioGRID) [PMID 35271311]; PSMD13 (BioGRID) [PMID 35271311]; PSMD3 (BioGRID) [PMID 35271311]; PSMD6 (BioGRID) [PMID 35271311]; PSMD7 (BioGRID) [PMID 35271311]; RAF1 (BioGRID) [PMID 36244648]; RC3H2 (BioGRID) [PMID 30209976]; STAT6 (IntAct/BioGRID) [PMID 20211142]; UBL4B (BioGRID) [PMID 33961781]; VCP (BioGRID) [PMID 21896481, 21914798]; XPO1 (BioGRID) [PMID 26673895]; YWHAE (BioGRID) [PMID 16260042]; ZRANB1 (BioGRID) [PMID 35944360].